Gene set: Prolapse of vaginal walls
Species: Homo sapiens
Database: Enrichr library PheWeb 2019
Set type: genes mapped to variants associated with a trait
Resource: http://pheweb.sph.umich.edu/

Genes (50):
- XXCOS-LUCA11.5
- DCDC2C (doublecortin domain containing 2C)
- DENND1A (DENN domain containing 1A)
- LINC02871 (long independently transcribed non-coding RNA 2871)
- DIO2 (iodothyronine deiodinase 2)
- HEMK1 (HemK methyltransferase 1, mitochondrial release factors N(5)-glutamine)
- GNAI2 (G protein subunit alpha i2)
- OCA2 (OCA2 melanosomal transmembrane protein)
- QPCT (glutaminyl-peptide cyclotransferase)
- EXOC3 (exocyst complex component 3)
- ZWINT (ZW10 interacting kinetochore protein)
- PPP1R42 (protein phosphatase 1 regulatory subunit 42)
- LPP (LIM domain containing preferred translocation partner in lipoma)
- CYB561D2 (cytochrome b561 family member D2)
- C3orf18 (chromosome 3 open reading frame 18)
- CCSER2 (coiled-coil serine rich protein 2)
- HACL1 (2-hydroxyacyl-CoA lyase 1)
- MYOM2 (myomesin 2)
- FOXA2 (forkhead box A2)
- CTNND2 (catenin delta 2)
- PCP4 (Purkinje cell protein 4)
- FIBCD1 (fibrinogen C domain containing 1)
- CACNA2D2 (calcium voltage-gated channel auxiliary subunit alpha2delta 2)
- DOCK3 (dedicator of cytokinesis 3)
- PABPC4L (poly(A) binding protein cytoplasmic 4 like)
- COPS8 (COP9 signalosome subunit 8)
- TMEM38B (transmembrane protein 38B)
- CTTNBP2NL (CTTNBP2 N-terminal like)
- TENT5A (terminal nucleotidyltransferase 5A)
- AK8 (adenylate kinase 8)
- VAC14 (VAC14 component of PIKFYVE complex)
- ADGRA1 (adhesion G protein-coupled receptor A1)
- ADARB2 (adenosine deaminase RNA specific B2 (inactive))
- DCAF1 (DDB1 and CUL4 associated factor 1)
- DAP (death associated protein)
- RPS24 (ribosomal protein S24)
- RBM15B (RNA binding motif protein 15B)
- TMEM115 (transmembrane protein 115)
- RAD54L2 (RAD54 like 2)
- LRFN5 (leucine rich repeat and fibronectin type III domain containing 5)
- NKAIN2 (sodium/potassium transporting ATPase interacting 2)
- GRM2 (glutamate metabotropic receptor 2)
- MBL2 (mannose binding lectin 2)
- ARFGEF1 (ARF guanine nucleotide exchange factor 1)
- MAPKAPK3 (MAPK activated protein kinase 3)
- FAM133A (family with sequence similarity 133 member A)
- AHRR (aryl hydrocarbon receptor repressor)
- PAPPA (pappalysin 1)
- EXOC3-AS1 (EXOC3 antisense RNA 1)
- CCNJL (cyclin J like)
